ZNF263 (zinc finger protein 263)
Homo sapiens, ChEA3 tissue library, ovary

Content: genes co-expressed with the factor in samples of this tissue

Co-expressed genes (300):
UBFD1, FAM168B, KPNB1, UBE2Z, NEMP1, PRKAR1A, USP7, IGLV5-52, GSPT1, SRSF1, JPT2, HNRNPDL, SMARCD1, ACTG1, PNMA1, ZDHHC5, AFG3L2, ANO6, DDX42, CERS2, VCL, RRP1B, ADNP2, RTN4, ZFP91,
WDR82, MBTPS1, DYNC1LI2, RP3-468K18.6, CBFB, NUDT21, MRFAP1, CCNT1, PFN4, YWHAG, NIPA2, METAP1D, RP11-187C18.3, FCF1P2, DENR, XRCC6, SRSF9, PPP2CA, FAM120AOS, PRPS1P2, TLCD4-RWDD3, AP3S1, SLC25A3, SAE1, CSNK2A1,
FAR1, EIF5, GRSF1, NAE1, SSRP1, AGFG1, MRPS27, HSPA9, CTD-2010I16.1, KHDRBS1, MTA2, DUXAP8, RNPS1, PTPN9, MLEC, PREP, C6orf120, VDAC1, SRXN1, BFAR, SRP68, USP10, RP11-408P14.1, ELOCP19, CCT2,
EID1, ATXN1L, VCP, RAD23B, GNA13, HNRNPA1, ACSL3, FAM20B, KCTD5, AP2B1, POLDIP3, ETF1, SRSF2, BTBD1, AAGAB, GNG12, ZDHHC7, RP11-110I1.5, CCAR2, HNRNPL, MAT2A, RPL6, CTNNA1, PARP16, FERMT2,
PI4K2B, RSAD1, NMT1, RP4-657E11.10, RP11-814E24.3, NAP1L1, AC068134.10, SLC16A1, CD2BP2, FUBP3, DHX15, MCTS2, YARS2, CCDC137, RPL19, EEF1A1, PTPN11, AGPS, BLMH, RHOT1, TNFSF9, RAN, TUSC3, LRRC59, RP11-777F6.3,
ICMT, SEPTIN2, SNX12, RP11-111F5.2, POLR1E, DNM1L, RHBDL3, EPOP, EIF4B, ANKRD40, GOLM1, RIOX1, RSL24D1P6, DNAJA2, LL0XNC01-240C2.1, UBAP1, RP11-598P20.3, QKI, FAM27B, CEP20, INTS14, SHC1, AL022067.1, TMEM123, MTX3,
RNF145, CCDC43, RP11-49K24.5, DSTNP1, MAPKAPK3, SLC71A2, CTCF, UTP18, PPP4R3A, RALB, DDX3X, MTNAP1, UBE2FP3, MFF, MGAT2, AC006449.1, AC006449.2, IPO7, CENPH, EARS2, ULBP3, CAMSAP1, HMGN1, SLC25A36P1, BTF3,
PCNPP1, MAP1LC3B, FGF2, RP11-343C2.11, EPDR1, SEPTIN10, BAG6, SMG8, SMARCE1, RP11-173A8.2, PRDX1, VPS35, HDLBP, POLDIP2, RAB10, FTSJ1, NGRN, RPL4, POGLUT3, NOMO1, PSMD3, RAVER2, RP4-682C21.2, GTF3C4, C21orf140,
PSMD1, GPAT3, SNRNP48, NLE1, ZNF602P, SMIM13, RP11-326C3.16, AMMECR1L, PIP5K1A, AC009120.3, AATF, CMTM4, SGPP1, ENOPH1, CMTR2, RPL23AP64, STRADB, SERBP1, GIP, RP11-50E11.2, XPOT, ATP5F1B, STT3B, PPP2R5D, RRAS2,
CCT7, PPP1CC, PITHD1, FECH, GTF2IP23, TEX261, AL022345.7, EIF3J, IGFBP6, DDX21, TCP1, FBXO28, LDHA, API5, RP11-242D8.3, SMPD2, OR2C3, CHTF8, STMN1P1, HAPSTR1, UBQLN1, CS, XRCC5, FADS1, AGPAT5,
GANAB, C8orf58, GRB2, SH3GL3, YWHAQ, SPAG9, EMC8, MTRF1L, RP11-427P5.3, COX11, PTBP1, DHX40, CDC27, METTL23, LTA4H, IMMT, RDH14, DDX5, TOR1B, RBM3, RP11-242D8.2, PRPS1, WDR5, CTD-2561J22.3, NAA50,
WDR45B, CCT8, RP11-155G14.5, BRD2, TMEM203, TSN, ZKSCAN8P2, NPLOC4, ISY1-RAB43, YWHAB, RP11-746P2.3, SRP72, AF131216.1, ARL2BP, RPL23AP1, SZRD1, CLMP, E2F6, TCF24, HSPA8, BRF2, WRNIP1, CETN4P, PYGB, DHRS2
